Relations of Homo sapiens CFHR4 in curated interaction databases, through Pathway Commons

CFHR4 interacts with ALB (IntAct) [PMID 19084272]; C3 (IntAct/BioGRID/HPRD) [PMID 10622723, 20042240]; C4A (IntAct) [PMID 20042240]; C4B (IntAct) [PMID 20042240]; C4B_2 (IntAct) [PMID 20042240]; CDC42 (IntAct/BioGRID) [PMID 18230642, 18624398]; CFHR1 (IntAct) [PMID 32034129]; CFI (IntAct) [PMID 32034129]; CRP (IntAct) [PMID 19084272, 20042240].